epilepsy with generalized tonic-clonic seizures
Caenorhabditis elegans, Alliance of Genome Resources disease annotations

An adolescence-adult electroclinical syndrome starting in adolescence exhibiting generalized tonic-clonic seizures as the only seizure type.

Identifier: DOID:7725
Synonyms: cryptogenic tonic-clonic epilepsies; Cryptogenic Tonic Clonic Epilepsy; Epilepsy, Tonic-Clonic; Familial Tonic-Clonic Epilepsies; Familial Tonic Clonic Epilepsy; GENERALIZED TONIC-CLONIC SEIZURES
Parent terms: is a adolescence-adult electroclinical syndrome; is a generalized epilepsy
Evidence codes: IEA electronic annotation

Associated genes (6):
- irk-3 (IRK_C domain-containing protein;Inward rectifier potassium channel C-terminal domain-containing protein): marker via orthology, IEA based on Kcnj10 (Rno)
- lgc-36 (Ligand-Gated ion Channel): implicated via orthology, IEA based on gabra1 (Dre)
- lgc-37 (Ligand-Gated ion Channel): implicated via orthology, IEA based on gabra1 (Dre)
- F35A5.1 (Titin-like): marker via orthology, IEA based on NEFH (Hsa)
- shk-1 (Potassium voltage-gated channel protein shk-1): implicated via orthology, IEA based on Kcna1 (Rno)
- lig-1 (DNA ligase 1): implicated via orthology, IEA based on Lig1 (Rno)
